Gene set: Orange
Species: Homo sapiens
Database: Harmonizome dataset InterPro Predicted Protein Domain Annotations
Link: https://www.ebi.ac.uk/interpro/entry/IPR003650
Set type: protein domain
Association: protein-protein domain associations by sequence similarity to domain signatures
Measurement: association by computational motif search

Genes (12):
BHLHE40, HEY1, HEYL, HEY2, HELT, HES7, HES1, HES5, HES4, BHLHE41, HES6, HES2
